GO term: xenobiotic export from cell
Species: Mus musculus
Database: Gene Ontology annotations
Description: The directed movement of a xenobiotic from a cell, into the extracellular region. A xenobiotic is a compound foreign to the organism exposed to it. It may be synthesized by another organism (like ampicilin) or it can be a synthetic chemical.
Identifier: GO:0046618
Parent terms: is a xenobiotic transport; is a transmembrane transport; is a export from cell
Child terms with annotated genes: xenobiotic detoxification by transmembrane export across the plasma membrane (12)
Aspect: biological process
Evidence codes: IEA electronic annotation; IMP mutant phenotype; ISO sequence orthology; ISS sequence or structural similarity

Genes annotated directly (4):
- Slco1b2 (solute carrier organic anion transporter family, member 1b2): acts upstream of or within, IMP (occurs in liver; has input paclitaxel) PMID:24755470
- Abca3 (ATP-binding cassette, sub-family A member 3): involved in, ISS; IEA; ISO
- Abcb11 (ATP-binding cassette, sub-family B member 11): involved in, ISS; ISO; IEA
- Abcc2 (ATP-binding cassette, sub-family C member 2): involved in, IEA; ISO

Further genes annotated to more specific terms (11):
Ralbp1, Slc17a3, Oscp1, Abcg3, Slc47a2, Abcc1, Abcb1a, Slc67a1, Slc47a1, Abcg2, Abcb1b
